GPS1 (Homo sapiens): relations recorded in MSigDB transcription factor motif sets

GPS1 has its expression controlled by MAX; MYC; MYCN.